molecular function regulator activity
Candida albicans SC5314, Gene Ontology annotations

A molecular function regulator regulates the activity of its target via non-covalent binding that does not result in covalent modification to the target. Examples of molecular function regulators include regulatory subunits of multimeric enzymes and channels. Mechanisms of regulation include allosteric changes in the target and competitive inhibition.

Identifier: GO:0098772
Synonyms: molecular function regulator
Parent terms: is a molecular_function
Child terms with annotated genes: enzyme regulator activity (186); signaling receptor regulator activity (2); molecular sensor activity (17); cytoskeletal motor regulator activity (1); molecular function activator activity (100); molecular function inhibitor activity (15)
Aspect: molecular function
Evidence codes: IEA electronic annotation

Genes annotated directly (1):
- TPM2 (tropomyosin): enables, IEA

Further genes annotated to more specific terms (217):
AGE1, AGE2, AGE3, AHA1, ARP5, ASC1, ATG13, ATG17, BCY1, BEM2, BEM3, BLM3, BPH1, BUB2, BUD2, BUD5, BUR2, CAALFM_C101820CA, CAALFM_C101840CA, CAALFM_C102090CA, CAALFM_C103260WA, CAALFM_C104090CA, CAALFM_C104360CA, CAALFM_C108680CA, CAALFM_C108780WA,
CAALFM_C109320CA, CAALFM_C110960WA, CAALFM_C111250WA, CAALFM_C113650CA, CAALFM_C114020WA, CAALFM_C114190CA, CAALFM_C114350WA, CAALFM_C202840CA, CAALFM_C202870WA, CAALFM_C204740CA, CAALFM_C207620WA, CAALFM_C208740WA, CAALFM_C208840WA, CAALFM_C210820CA, CAALFM_C300170CA, CAALFM_C301070CA, CAALFM_C302080WA, CAALFM_C302720WA, CAALFM_C302760CA, CAALFM_C302920WA, CAALFM_C303830WA, CAALFM_C304870WA, CAALFM_C305510WA, CAALFM_C307170CA, CAALFM_C400170WA,
CAALFM_C402340WA, CAALFM_C402860WA, CAALFM_C403680CA, CAALFM_C405330CA, CAALFM_C405790WA, CAALFM_C405970WA, CAALFM_C406150CA, CAALFM_C407220CA, CAALFM_C500350CA, CAALFM_C500760WA, CAALFM_C501260WA, CAALFM_C501870WA, CAALFM_C503370CA, CAALFM_C600760WA, CAALFM_C601380CA, CAALFM_C601460CA, CAALFM_C601480WA, CAALFM_C701660CA, CAALFM_C702090CA, CAALFM_C702780WA, CAALFM_C703480WA, CAALFM_CR00110WA, CAALFM_CR01490CA, CAALFM_CR01790CA, CAALFM_CR03960CA,
CAALFM_CR04120CA, CAALFM_CR05560WA, CAALFM_CR05900WA, CAALFM_CR07190WA, CAALFM_CR07470WA, CAALFM_CR08290WA, CAALFM_CR08350WA, CAALFM_CR08420WA, CAALFM_CR08680CA, CAALFM_CR10390WA, CCH1, CCN1, CDC20, CDC24, CDC42, CDC55, CDH1, CHK1, CHS4, CKB1, CKB2, CKS1, CLB2, CLB4, CLG1,
CLN3, CNB1, COX13, CSC25, DAP1, DBF4, DCK1, DCK2, DOM34, DPM2, EFB1, ERF1, EST1, GCD1, GCD6, GCD7, GCN1, GCN3, GDI1, GEA2, GPA2, GVP36, GYP1, GYP2, GYP5,
GYP7, GYP8, HCH1, HYM1, ILV6, IQG1, IRA2, KEL1, KEX2, KIC1, LRG1, LTE1, LYS5, MDJ2, MFA1, MFALPHA, MGE1, MID1, MLH1, MLH3, MOB1, MOB2, MON2, MSB2, MSH2,
MSH3, MSH6, MSI3, NAA25, NIK1, NPR2, OFD1, PAM18, PCL1, PCL2, PCL5, PCL7, PFY1, PHO80, PMS1, POL30, PSY2, PSY4, RAD4, RCN1, RDI1, RGA2, RGD1, RGD3, RHB1,
RIM1, RNA1, ROM2, RPN1, RPN13, RPN2, RPN3, RPP1A, RPP1B, RRD1, RTS1, SAC7, SAK1, SAP155, SAP190, SDS22, SDS24, SEC12, SEC2, SEC23, SEC7, SHP1, SLN1, SNF4, SNL1,
SOL1, SPO7, SRO77, SRV2, SSN8, SST2, TAP42, TFB3, TFS1, TIF5, TIP41, TPD3, TSC2, TUS1, VPS9, YDJ1, YRB1
